response to intra-S DNA damage checkpoint signaling
Mus musculus, Gene Ontology annotations

A process that occurs in response to signals generated as a result of intra-S DNA damage checkpoint signaling.

Identifier: GO:0072429
Synonyms: intra-S DNA damage checkpoint effector process; response to signal involved in intra-S DNA damage checkpoint
Parent terms: is a response to DNA damage checkpoint signaling
Aspect: biological process
Evidence codes: IEA electronic annotation; IMP mutant phenotype; ISO sequence orthology

Genes annotated directly (4):
- Eme1 (essential meiotic structure-specific endonuclease 1): acts upstream of or within, ISO
- Fbh1 (F-box DNA helicase 1): acts upstream of or within, IMP PMID:23361013; ISO | involved in, IEA
- Mus81 (MUS81 structure-specific endonuclease subunit): acts upstream of or within, ISO
- Slx4 (SLX4 structure-specific endonuclease subunit): acts upstream of or within, ISO
